PMC5244336 F9
Homo sapiens, Enrichr library PFOCR Pathways 2023

Study: PMC5244336
Set type: genes read from a pathway figure of a published paper
Resource: https://pfocr.wikipathways.org/

Genes (9):
IRF9, STAT2, IRAK1, IRF1, IRAK4, IRAK2, IFNAR1, NIN, SP1
